Set: mir639
Species: Homo sapiens
Database: Harmonizome dataset GeneRIF Biological Term Annotations
Description: microRNA 639. microRNAs (miRNAs) are short (20-24 nt) non-coding RNAs that are involved in post-transcriptional regulation of gene expression in multicellular organisms by affecting both the stability and translation of mRNAs. miRNAs are transcribed by RNA polymerase II as part of capped and polyadenylated primary transcripts (pri-miRNAs) that can be either protein-coding or non-coding. The primary transcript is cleaved by the Drosha ribonuclease III enzyme to produce an approximately 70-nt stem-loop precursor miRNA (pre-miRNA), which is further cleaved by the cytoplasmic Dicer ribonuclease to generate the mature miRNA and antisense miRNA star (miRNA*) products. The mature miRNA is incorporated into a RNA-induced silencing complex (RISC), which recognizes target mRNAs through imperfect base pairing with the miRNA and most commonly results in translational inhibition or destabilization of the target mRNA. The RefSeq represents the predicted microRNA stem-loop. [provided by RefSeq, Sep 2009] (NCBI Entrez Gene Database, 693224)
Set type: biological term
Association: gene-biological term associations from literature-supported statements describing functions of genes
Measurement: association by literature curation

Genes (2):
MIR639 FOXC1
